Organism: Homo sapiens
Source: Orphanet rare diseases and associated genes

Associated genes (1):
- DICER1 (dicer 1, ribonuclease III): disease-causing somatic mutation(s), PMID:24676357

Disease: Global developmental delay-lung cysts-overgrowth-Wilms tumor syndrome
Global developmental delay-lung cysts-overgrowth-Wilms tumor syndrome is a rare, genetic, overgrowth syndrome characterized by global developmental delay, macrosomia with subsequent somatic overgrowth, bilateral cystic lung lesions, congenital nephromegaly and bilateral Wilms tumor. Craniofacial dysmorphism includes macrocephaly, frontal bossing, large anterior fontanelle, mild hypertelorism, ear pit, flat nasal bridge, anteverted nares and mild micrognathia. Additional features may include brain and skeletal anomalies, enlarged protuberant abdomen, fat pads on dorsum of feet and toes, and rugated soles with skin folds, as well as umbilical/inguinal hernia and autistic behavior.
Identifier: ORPHA:404476
Parent terms: is a Overgrowth syndrome; is a Inherited renal cancer-predisposing syndrome; is a Rare disorder potentially indicated for kidney transplant
